Disease: nevoid basal cell carcinoma syndrome 2
Species: Rattus norvegicus
Database: Rat Genome Database disease ontology annotations
Description: A nevoid basal cell carcinoma syndrome that has material basis in heterozygous mutation in the SUFU gene on chromosome 10q24.
Identifier: DOID:0070366
Synonyms: basal cell nevus syndrome 2; BCNS2; NBCCS2
Parent terms: is a nevoid basal cell carcinoma syndrome
Evidence codes: ISO sequence orthology

Genes annotated directly (1):
- Sufu (SUFU negative regulator of hedgehog signaling): ISO from OMIM; ISO from ClinVar PMID:12068298
